Organism: Saccharomyces cerevisiae
Source: YeastEnrichr library GO Biological Process 2018
Set type: genes annotated to a Gene Ontology biological process

Genes (90):
TBF1, SFP1, MCM1, NUP53, ESS1, WTM1, CTI6, DAT1, CRF1, PCC1, SPT6, CAD1, MET31, CBF1, ADA2, ASP3-2, PDC2, ASP1, AFT2, CAF40, FCP1, RXT2, RAD9, ELF1, ESA1,
HSF1, UME1, KIN28, HMO1, LYS14, ISW1, PHO23, EPL1, MET28, CTK3, TOP1, GCN4, CGI121, SPT8, SUM1, MOT3, PIP2, NUP120, UTP10, MET32, CDC55, HTZ1, YAP7, RGT1, HPR1,
THO2, UME6, SCH9, CTK1, HOS3, WTM2, SFL1, MGA1, GLN3, BYE1, NUP133, MIG1, RPD3, RIM101, SIF2, UTP15, NUP145, MBF1, HOS1, RLM1, IXR1, PUT3, YRR1, ASP3-4, NRG1,
AFT1, GAL80, CTK2, NAB2, CHA4, MGA2, MIG2, ASP3-1, SDH5, BUD32, MATALPHA1, ZAP1, YHP1, IMP2', CYC8

Set: YAP5
